Organism: Homo sapiens
Source: Enrichr library Rummagene kinases
Set type: gene sets mined from supplementary tables of open-access papers
Resource: https://rummagene.com/

Genes (81):
PARP3 GATA1 APOBEC3F NBN SRSF2 SOX9 KLHL6 CSF3R ERBB4 RBM10 PRSS8 BCL6 APOBEC3D WT1 RAD54B CDK4 MACC1 HDAC6 GLI2 HSP90AA4P FBXO31 LMO1 BLM CBFB FANCI
ARHGDIA TSHR NFE2L2 CUL4A ATM NUTM1 COL1A1 TMPRSS2 CFTR FGF19 MYBL1 DDR2 APOBEC3G TCF3 POLB DNMT3B IKBKB ESR1 AKT1 BTG1 HSP90AA1 VEGFA KDM5A PRKACA MKNK1
RAC1 NSD3 SDC4 CD74 SLC34A2 FLCN IRS2 GRM3 FGF7 STK24 ROCK2 FAM135B SMARCA4 EGF PIK3C2B RGS7 FOXL2 TOP2A NPAT EPHA5 PDCD1 MSH6 B2M MAP3K1 SETBP1
PIK3R2 MDM4 TET3 APOBEC3B ZFHX3 APOBEC3H

Gene set: PMC9046571-Table 1.docx-0-ABL2 ABL2
Study: PMC9046571
